Organism: Xenopus tropicalis
Source: Gene Ontology annotations (part 2 of 2)
Aspect: cellular component
Further genes annotated only to more specific terms: 3128
Evidence codes: IBA biological aspect of ancestor; IEA electronic annotation; ISS sequence or structural similarity

Genes annotated directly: located in, IEA, continued:
LOC116411539, LOC116411561, LOC116411574, LOC116411580, LOC116411584, LOC116411610, LOC116411706, LOC116411741, LOC116411742, LOC116411743, LOC116411746, LOC116411747, LOC116411748, LOC116411749, LOC116412077, LOC116412134, LOC116412148, LOC116412152, LOC116412154, LOC116412157, LOC116412160, LOC116412163, LOC116412173, LOC116412178, LOC116412180,
LOC116412195, LOC116412213, LOC116412232, LOC116412262, LOC116412264, LOC116412266, LOC116412268, LOC116412269, LOC116412271, LOC116412277, LOC116412313, LOC116412338, LOC116412341, LOC116412346, LOC116412352, LOC116412369, LOC116412370, LOC116412371, LOC116412372, LOC116412373, LOC116412382, LOC116412383, LOC116412385, LOC116412386, LOC116412387,
LOC116412389, LOC116412390, LOC116412391, LOC116412424, LOC116412459, LOC116412471, LOC448276, LOC549936, LOC613053, loxl2, loxl3, loxl4, lpar1, lpar2, lpar3, lpar4, lpar4l, lpar5, lpar6, lpcat1, lpcat2, lpcat4, lrfn1, lrfn1.2, lrfn2,
lrfn4, lrfn5, lrp1, lrp10, lrp11, lrp12, lrp1b, lrp2, lrp3, lrp5, lrrc24, lrrc26, lrrc3, lrrc3b, lrrc3c, lrrc4, lrrc4b, lrrc4c, lrrc8a, lrrc8c, lrrc8d, lrrc8e, lrrn1, lrrn3, lrtm1,
lta, ltap1, ltb, ltb4r, ltb4r2, ltc4s, ltc4s.2, ltk, lvrn, ly75, ly9, lyn, lysmd4, lyve1, madcam1, mag, magi1, malrd1, mamdc2, mamdc4, man1a1, man1a2, man1c1, manbal, mansc1,
mansc4, map1lc3a, map1lc3b, map3k12, map3k13, marcks, marcksl1, marco, marveld1, marveld2, marveld3, mas1, mas1l, mbtps2, mc1r, mc2r, mc3r, mc4r, mc5r, mcam, mchr1, mchr1.2, mchr2, mctp1, mctp2,
mcu, mcub, mdga1, mdga2, meak7, megf8, mep1a, mep1b, met, mfn1, mfn2, mfsd11, mfsd12, mfsd14b, mfsd14bl, mfsd2a, mfsd2b, mfsd6, mfsd8, mgat2, mgat2l, mgat3, MGC108450, MGC115163, MGC69309,
MGC89056, mgst1, mgst2, mgst3, mhc1-uca, mhc2-daa, mhc2-dab, mhc2-dcb, mhc2-dma, mhc2-dmb, mims1, mip, mlc1, mlnr, mmd, mmp14, mmp15, mmp16, mmp24, mog, mospd3, mpdu1, mpl, mpp2, mpp7,
mpv17, mpv17l, mpv17l2, mpz, mpzl1, mpzl2, mpzl3, mras, mrc1, mrc2, mrs2, ms4a1, msln, msmo1, msr1, mt-co1, mt-co2, mt-co3, mt-nd1, mtch2, mtcl1, mtcl2, mtcl3, mtnr1a, mtnr1al,
muc4.2, muc4l, mul1a, mxra8, myadm, myadml2, mymk, myo9a, myof, myrfl, naaa, nalcn, nalf1, nalf2, napa, napb, napg, nat14, ncam1, ncam2, nceh1, ncf1, ncln, ncstn, ndfip2,
ndrg4, ndufa12, ndufa13, ndufaf2, ndufs3, ndufs4, ndufs6, ndufs8, necap1, necap2, nectin1l1, nectin1l2, nectin1l2.2, nectin2, neo1, ngfr, ninj1, ninj2, nkain2, nkain4, nlgn1, nlgn2, nlgn3, nlgn4x, nmt1,
nmur1, nmur2, notch1, notch2, notch3, notch4, nox1, nox4, nox5, npbwr1, npbwr2, npc1, npc1l1, npdc1, npdc1.2, npffr1, npffr2, nphs1, nphs2, npnt, npr1, npr2, npr3, npsr1, npy1r,
npy2r, npy2rl, npy4r, npy5r, nradd, nras, nrp1, nrp2, nrxn1, nrxn3, nt5e, ntrk1, ntrk2, ntrk3, ntsr1, ntsr2, nucb2, oca2, ocel1, ocel1.2, ocln, ocstamp, odr4, ogfod3, ogfr,
ogfrl1, opn1lw, opn1sw, opn1sw2, opn3, opn4, opn4b, opn5, opn6a, opn6b, opn7b, opn8, opnpl [provisonal], opnpp, opnpt, oprd1, oprk1, oprl1, oprm1, or10bk1, or10bk1b, or10bk1c, or10bk2, or10bk3, or10bl1,
or10bl2, or10bm1, or10bm2, or10bn1, or10bn1b, or10bn2, or10bo1, or10bp1, or10bp1b, or10bq1, or10br1, or10g2, or11am1, or11am1b, or11am1c, or11am1d, or11am1e, or11am1f, or11am1g, or11am2, or11am3, or11am3b, or11am3c, or11am3d, or11am4,
or11an1, or11an10, or11an11, or11an12, or11an13, or11an13b, or11an13c, or11an13d, or11an13e, or11an13f, or11an13g, or11an13h, or11an14, or11an15, or11an16, or11an16b, or11an17, or11an17b, or11an18, or11an19, or11an2, or11an20, or11an3, or11an4, or11an5,
or11an6, or11an7, or11an8, or11an9, or11an9b, or11an9d, or11h4, or11l1, or12d3, or12n1, or12n1b, or12n1c, or13ap1, or13aq1, or13aq1b, or13aq1c, or13aq1d, or13aq1e, or13aq1f, or13aq1g, or13aq1h, or13aq1i, or13aq2, or13aq3, or13aq4,
or13ar1, or13ar1b, or13ar1c, or13ar2, or13ar3, or13ar4, or13ar5, or13as1, or13at1, or13au1, or13au1b, or13au1c, or13au1d, or13au2, or13au3, or13c2, or13c5, or14ap1, or15a1, or15a1b, or15a1c, or15a1d, or15a1e, or15a1f, or15a1g,
or15a1h, or15a1i, or15a1j, or15a1k, or15a1l, or15a1m, or15a2, or15a4, or15a5, or15b1, or15c1, or15d1, or15e1, or15e1a, or15e1aa, or15e1ab, or15e1ac, or15e1ad, or15e1ae, or15e1af, or15e1ag, or15e1ah, or15e1ai, or15e1aj, or15e1ak,
or15e1b, or15e1c, or15e1d, or15e1e, or15e1f, or15e1g, or15e1h, or15e1i, or15e1j, or15e1k, or15e1l, or15e1m, or15e1n, or15e1o, or15e1p, or15e1q, or15e1r, or15e1s, or15e1t, or15e1u, or15e1v, or15e1w, or15e1x, or15e1y, or15e1z,
or15e2, or15e3, or15e4, or15e5, or15f1, or15f1b, or15f1c, or15f1d, or15f2, or15g1, or15h1, or15h1c, or15h1d, or15h1e, or15h1f, or15h1g, or15h1h, or15h1i, or15h1j, or15h1k, or15h1l, or15h2, or15h3, or15h4, or15i1,
or16a1, or16a2, or16a3, or16a4, or16a5, or16b1, or16b1b, or16b1c, or16b1d, or16b1e, or16b1f, or16b1g, or16b1h, or16b1i, or16b1j, or16b1k, or16b1l, or16b2, or16b2.2, or16b2b, or16b2c, or16b2d, or16b3, or16c1, or16d1,
or16d1b, or16d2, or16d3, or16d4, or16d4b, or16d5, or16d6, or16d7, or16e1, or16f1, or16g1, or16h1, or16h2b, or16h2c, or16i1, or16j1, or16j1b, or16k1, or16k1b, or16l1, or16m1, or16m1b, or16n1, or16o1, or16p1,
or16q1, or16q2, or16r1, or16s1, or16t1, or16u1, or1ax1, or1ax2, or1ax2b, or1s1, or2bd1, or2t2, or2t27, or2t4, or30a1b, or30a1c, or30a1d, or30a1e, or30a1f, or30a1g, or30a1h, or30a2, or30a3, or30a4, or30a4b,
or30c1, or30e1, or30f1, or30f1b, or30g1, or31a1, or31a1b, or31a1c, or31a1d, or31a2, or31a3, or31a4, or4a5, or4bu1, or4e2, or51an1, or51ao1, or51ao2, or52ak1, or52ak1a, or52ak1b, or52ak1c, or52ak1d, or52al1, or52d1,
or52k1, or52l1l, or52m1, or52p1l, or55f1, or55f1b, or55f1c, or55f1d, or55f2, or55f3, or55f3b, or55g1, or55g2, or55h1, or56c1, or5ap2, or5ar10, or5ar11, or5ar11b, or5ar12, or5ar13, or5ar15, or5ar16, or5ar16b, or5ar17,
or5ar17b, or5ar18, or5ar19, or5ar20, or5ar21, or5ar21b, or5ar25, or5ar26, or5ar27, or5ar27b, or5ar28, or5ar28b, or5ar29, or5ar30, or5ar31, or5ar32, or5ar33, or5ar34, or5ar35, or5ar35b, or5ar35c, or5ar35d, or5ar36, or5ar37, or5ar38,
or5ar39, or5ar4, or5ar40, or5ar41, or5ar42, or5ar43, or5ar44, or5ar45, or5ar46, or5ar47, or5ar48, or5ar49, or5ar4b, or5ar4c, or5ar4d, or5ar4e, or5ar5, or5ar50, or5ar51, or5ar52, or5ar53, or5ar54, or5ar55, or5ar6, or5ar7,
or5ar8, or5ar9, or5as1, or5au1, or5b12, or5dd1, or5dd1c, or5dd1d, or5dd2, or5dd2b, or5dd3, or5de1, or5dj1, or5dj1b, or5dj1c, or5dj1d, or5dk1, or5dl1, or5dm1, or5dn1, or5dn1b, or5do1, or5do10, or5do10b, or5do10c,
or5do2, or5do3, or5do4, or5do4b, or5do4c, or5do4d, or5do4e, or5do4f, or5do5, or5do5b, or5do5c, or5do5d, or5do5e, or5do5f, or5do6, or5do6b, or5do7, or5do7b, or5do8, or5do8b, or5do8c, or5do8d, or5do8e, or5do9, or5dp1,
or5dr1, or5ds1, or5dt1, or5du1, or5dv1, or5f1l1, or5f1l1.2, or5f1l1.3, or5f1l2, or5i1, or5m8, or64h2, or64h3, or64i1b, or64i1c, or64i2, or64j1b, or64l1, or65a1, or65a1b, or65a2, or65a3, or65a4, or65b1b, or65b2,
or65b4, or65b5, or65b6, or65b7, or6ag1, or6ai1, or6aj1, or6ak1, or6al1, or6am1, or6b31, or6b32, or6c3, or6c70, or6n2, or6t1, or7c1, or8a1, or8bo1, or8g1, or8u9, ormdl1, ormdl2, osbp, osbp2,
osmr, ostc, otof, otop1, otop1.2, otop2, otop3, oxa1l, oxtr, p2rx1, p2rx2, p2rx4, p2rx5, p2rx6, p2rx7, p2rx7.2, p2ry1, p2ry10, p2ry11, p2ry12, p2ry13, p2ry14, p2ry2, p2ry4, p2ry6,
p2ry8, palm, palm2akap2, palm3, palmd, pals2, pam, panx1, panx2, paqr3, paqr4, paqr5, paqr6, paqr8, paqr9, parl, pcdh1, pcdh10, pcdh11x, pcdh12, pcdh15, pcdh17, pcdh18, pcdh19, pcdh20,
pcdh7, pcdh8, pcdh8.2, pcdh8l, pcdh9, pcdha13, pcdha5, pcdha6, pcdha8, pcdhac2, pcdhga11, pcdhga3, pcdhgb2, pcdhgc4, pclo, pcmtd1, pcnx1, pcnx2, pcnx4, pdcd1, pde3a, pde3b, pde6a, pde6b, pde6c,
pdgfa, pdgfb, pdgfc, pdgfd, pdgfra, pdzd8, pdzk1ip1, peds1, perp, pet100, pex1, pex13, pex19, pex5l, pex6, pgap6, phb1, phlda2, phlpp1, phtf1, phtf2, picalm, pick1, piezo1, piezo2,
pigc, pigm, pign, pigp, pigq, pigu, pigw, pik3r1, pik3r4, pirt, pkd1, pkhd1, pkhd1l1, pkmyt1, pkn2, pkn3, pla2g4d, pla2g4f, pla2r1, plcb3, plcd3, plcd4, plekha3, plekha4, plekha8,
plekhb1.2, plekho1, plp1, plp2, plpp3, plppr3, plscr1, plxdc1, plxdc2, plxna4, plxnc1, pmp22, pnpla6, podxl, podxl2, pofut3, pofut4, pomt1, pomt2, popdc2, popdc3, ppm1a, ppm1b, ppm1g, ppm1l,
ppp2r2b, prkaca, prkcb, prkd1, prkd3, prlhr, prlr, prnp, prokr1, prokr1l, prom1, prom2, prom3, prph2, prph2l, prrt1, prrt2, prrt3, prrt4, prss12, prtg, psen1, psen2, pstpip2, ptafr,
ptch1, ptch2, ptchd1, ptgdr, ptger1, ptger2, ptger3, ptger4, ptgfr, ptgir, pth1r, pth2r, ptk7, ptpmt1, ptpn4, ptprb, ptprf, ptprg, ptprh, ptprk, ptprm, ptpro, ptprq, ptprs, ptprt,
ptpru, pttg1ip, pxmp2, qrfpr, qrfprl2, rab24, rab27a, rab27b, rab29, rab30, rab32, rab37, rab38, rab40b, rab40c, rabac1, rala, ralb, ramp1, ramp2, ramp3, rap1a, rap1b, rap2a, rap2b,
rap2c, rapgef4, rdh20, rdh8, reep1, reep2, reep3, reep5, reep6, rer1, ret, rfng, rft1, rgr, rgs17, rgs19, rgs20, rgs5, rgs6, rhag, rhagl, rhbdd1, rhbdd2, rhbdd3, rhbdf1,
rhbdf2, rhbdl1, rhbdl2, rhbdl3, rhbg, rhcg, rhd, rheb, rhebl1, rho, ric1, rims1, rims2, rims3, rims4, ripk4, rit1, rmdn2, rnasek, rnf128, rnf130, rnf141, rnf144a, rnf145, rnf145l,
rnf149, rnf150, rnf182, rnf19a, rnf19b, rnf217, robo1, robo2, robo3, robo4, rom1, ror1, ror2, ros1, rph3a, rpn1, rpn2, rprm, rprml, rps6kc1, rras, rras2, rrh, rtn1, rtn3,
rtn4, rtn4r, rtn4rl1, rtn4rl2, rtp3, rtp3a.3, rtp3b, rtp3d, rusf1, rxfp1, rxfp2, rxfp3, rxfp4, ryk, ryr1, ryr3, s1pr1, s1pr2, s1pr3, s1pr4, s1pr5, samd8, sc5d, scamp1, scamp2,
scamp3, scamp5, scamp5.2, scara5, scarb1, scarb2, scarf2, scimp, scn1a, scn2a, scn2b, scn3a, scn4a, scn4b, scn5a, scn8a, scnn1a, scnn1b, scnn1d, scnn1g, scnn1gl, scrib, sctr, sdc1, sdc2,
sdc3, sdc4, sdha, sdhc, sdhd, sec11a, sec11c, sec22b, sec61a1, sec61g, sec63, selenbp1, selenoi, selenoi2, sell, selp, sema4b, sema4c, sema4d, sema4g, sema5b, sema6b, sema6d, serac1, serp1,
serp2, sft2d1, sft2d2, sft2d3, sfxn1, sfxn2, sfxn3, sfxn4, sfxn5, sgca, sgcb, sgcd, sgce, sgcg, sgcz, sgms2, sh2b2, shisa1, shisa1.2, shisa2, shisa3, shisa4, shisa6, shisa7, shisa8,
shisal1, shisal2a, shisal2b, si, sidt1, sidt2, siglecl1, siglecl2, slamf6, slamf8, slc10a1, slc10a2, slc10a3, slc10a4, slc10a6, slc11a1, slc11a2, slc12a1, slc12a2, slc12a3, slc12a3l, slc12a4, slc12a5, slc12a6, slc12a8,
slc12a9, slc13a1, slc13a2, slc13a3, slc13a4, slc13a4l, slc13a5, slc14a1, slc15a1, slc15a2, slc16a1, slc16a3, slc16a5, slc16a6, slc16a7, slc17a9, slc18a1, slc18a1.3, slc18a1.4, slc18a1.5, slc18a1.6, slc18a1.7, slc18a1.8, slc18a2, slc18a3,
slc18b1, slc19a1, slc19a2, slc19a3, slc19a3.2, slc19a3.3, slc19a3.4, slc1a1, slc1a2, slc1a3, slc1a4, slc1a5, slc1a6, slc1a7, slc20a1, slc20a2, slc22a13, slc22a15, slc22a15.2, slc22a16, slc22a2, slc22a20, slc22a23, slc22a31, slc22a4,
slc22a5, slc22a6, slc22a8, slc23a1, slc23a2, slc23a3, slc24a1, slc24a2, slc24a3, slc24a4, slc24a5, slc25a1, slc25a10, slc25a11, slc25a12, slc25a13, slc25a15.2, slc25a16, slc25a17, slc25a18, slc25a19, slc25a20, slc25a20l, slc25a21, slc25a22,
slc25a22l, slc25a23, slc25a25, slc25a26, slc25a27, slc25a28, slc25a29, slc25a3, slc25a32, slc25a34, slc25a36, slc25a37, slc25a38, slc25a39, slc25a4, slc25a43, slc25a44, slc25a45, slc25a46, slc25a47, slc25a48, slc25a5, slc25a51, slc25a53, slc26a1,
slc26a10, slc26a11, slc26a2, slc26a2.2, slc26a3.2, slc26a3.3, slc26a4, slc26a4.2, slc26a4.3, slc26a4l, slc26a5, slc26a6, slc26a7, slc26a9, slc27a4, slc28a1, slc28a3, slc29a1, slc29a2, slc29a3, slc2a1, slc2a11, slc2a11.2, slc2a11.3, slc2a11l2,
slc2a13, slc2a2, slc2a3, slc2a4, slc2a5, slc2a7, slc2a9, slc2a9l, slc30a2, slc30a3, slc30a4, slc30a5, slc30a6, slc30a7, slc30a8, slc30a9, slc31a1, slc31a2, slc32a1, slc33a1, slc34a2, slc34a3, slc35a1, slc35a2, slc35a3,
slc35a3.2, slc35a4, slc35a5, slc35b2, slc35b3, slc35c1, slc35d1, slc35d2, slc35d3, slc35e1, slc35e3, slc35e4, slc35f1, slc35f2, slc35f3, slc35f4, slc35f5, slc35g1, slc35h1, slc36a1, slc36a4, slc37a1, slc37a2, slc37a3, slc37a4,
slc38a1, slc38a12, slc38a3, slc38a4, slc38a5, slc39a1, slc39a10, slc39a11, slc39a12, slc39a13, slc39a14, slc39a1l, slc39a2, slc39a3, slc39a4, slc39a5, slc39a6, slc39a7, slc39a8, slc39a9, slc3a1, slc40a1, slc41a1, slc41a2, slc41a3,
slc44a4, slc45a2, slc45a4, slc49a3, slc4a1, slc4a10, slc4a11, slc4a2, slc4a3, slc4a4, slc4a5, slc4a7, slc4a8, slc4a9, slc51a, slc5a1, slc5a10, slc5a11, slc5a12, slc5a2, slc5a5, slc5a6, slc5a7, slc5a7-like.2, slc5a8,
slc5a9, slc60a1, slc60a2, slc61a1, slc66a2, slc66a2.2, slc66a3, slc67a2, slc68a1, slc6a1, slc6a11, slc6a12, slc6a13, slc6a14, slc6a14.2, slc6a15, slc6a16, slc6a19, slc6a2, slc6a20, slc6a3, slc6a4, slc6a4l, slc6a5, slc6a6,
slc6a7, slc6a7l, slc6a8, slc6a8l, slc6a9, slc71a1, slc75a1, slc7a1, slc7a10, slc7a11, slc7a13, slc7a14, slc7a15, slc7a2, slc7a2.2, slc7a3, slc7a4, slc7a5, slc7a6, slc7a7, slc7a8, slc7a9, slc8a1, slc8a2, slc8a3,
slc8b1, slc9a1, slc9a2, slc9a2l, slc9a3, slc9a4, slc9a5, slc9a6, slc9a7, slc9a8, slc9a9, slc9b2, slc9d1, slco1a2, slco1b3, slco1c1, slco2a1, slco2b1, slco3a1, slco4a1, slco4c1, slco5a1, slitrk1, slitrk2, slitrk3,
slitrk4, slitrk5, slitrk6, slmap, sln, sln.2, smco4, smim12, smim15, smim18, smim19, smim20, smim22, smim24, smim7, smim8, smo, smpd2, smpd4, snap25, snap91, snca, snph, snx2, snx33,
snx8, soat1, spa17, spast, spcs1, spcs2, spcs3, spg7, spint1, spint2, sppl2a, sppl2b, sppl3, spred1, spred2, spred3, spry1, spry2, spry3, spry4, sptb, sptbn2, sptbn4, sptbn5, sqle,
srd5a1, srd5a2, srd5a3, sri, srms.2, ssc4d, sspn, sspo, ssr2, ssr3, ssr4, sstr1, sstr2, sstr3, sstr4, sstr5, st14, st7, st7l, stab1, stab2, stard15, steap1, stk16, stk24,
stmn2, stom, stoml1, stoml2, stoml3, stoml4, strn3, stt3a, stt3b, stum, stx10, stx11, stx12, stx16, stx18, stx19, stx1a, stx1b, stx2, stx3, stx4, stx5, stx6, stx7, stx8,
stxbp1, stxbp6, styk1, sucnr1, surf1, surf4, surf4.2, susd1, susd2, sv2a, sv2b, sv2c, svep1, svil, sybu, syndig1, syne1, syne2, syne3, syne4, syngr1, syngr2, syngr3, syngr4, synpr,
syp, sypl1, sypl2, syt1, syt10, syt11, syt17, syt2, syt3, syt4, syt5, syt6, syt7, syt8, syt9, sytl1, sytl3, sytl4, sytl5, taar1, taar3, tacr1, tacr3, tap1, tap2,
tapt1, tas1r1, tas2r43, tbc1d13, tbc1d20, tbc1d9b, tbxa2r, tcirg1, tcta, tecpr1, teddm1, telo2, tenm1, tenm2, tenm3, tenm4, tesc, tex261, tgfbr1, tgfbr2, tgfbr2l, tgfbr3, tgm1, thbd, timd4,
timm50, timmdc1, tirap, tjap1, tlcd2, tlcd3a, tlcd3b, tlcd4, tlcd4.2, tlcd5, tlr1, tlr12, tlr13, tlr14.2, tlr14.3, tlr2, tlr21, tlr22, tlr5, tlr6, tm2d1, tm2d2, tm2d3, tm6sf1, tm6sf2,
tm7sf2, tm7sf3, tmbim1, tmbim4, tmbim6, tmbim7, tmc1, tmc2, tmc2l, tmc3, tmc4, tmc5, tmc6, tmc7, tmc8, tmcc1, tmcc2, tmcc3, tmco1, tmco4, tmed10, tmed10l, tmed2, tmed4, tmed5,
tmed6, tmed7, tmed9, tmeff1, tmeff2, tmem100, tmem107, tmem111, tmem114, tmem115, tmem116, tmem120b, tmem123, tmem129, tmem131l, tmem132d, tmem144, tmem145, tmem14a, tmem14c, tmem161a, tmem161b, tmem165, tmem170b, tmem178.2,
tmem178a, tmem179, tmem181, tmem182, tmem184a, tmem184c, tmem196, tmem198, tmem198l, tmem200a, tmem200b, tmem200c, tmem205, tmem216, tmem218, tmem229a, tmem229b, tmem230, tmem233, tmem234, tmem237, tmem245, tmem248, tmem254, tmem255a,
tmem255b, tmem263, tmem266, tmem267, tmem269, tmem30a, tmem30b, tmem30c, tmem33, tmem35b, tmem37, tmem38a, tmem38b, tmem41a, tmem41b, tmem45a, tmem47, tmem50a, tmem50b, tmem54, tmem63a, tmem63b, tmem63c, tmem65, tmem69,
tmem80, tmem82, tmem86b, tmem87a, tmem87b, tmem88, tmem8b, tmem98, tmem9b, tmprss11f, tmprss13, tmprss15, tmprss2, tmprss2.12, tmprss2.13, tmprss2.14, tmprss2.15, tmprss2.2, tmprss2.4, tmprss2.5, tmprss2.6, tmprss2.7, tmprss3, tmprss4, tmprss6,
tmprss9, tmtc1, tmtc2, tmtc3, tmtc4, tmtopn2, tmtopnb, tmtops, tmub1, tmub2, tnf, tnfrsf10b, tnfrsf11a, tnfrsf14, tnfrsf19, tnfsf10, tnfsf10l, tnfsf11, tnfsf12, tnfsf13, tnfsf14, tnfsf15, tnfsf8, tnmd, tor4a,
tp53i11, tpcn1, tpcn2, tpo, tpra1, tpte2, traf3, tram1, tram2, trarg1, trdn, trhde, trhr, trhr2, trhr3, tril, trpa1, trpc1, trpc2, trpc3, trpc4, trpc5, trpc6, trpm1, trpm2,
trpm2l, trpm3, trpm4, trpm6, trpm7, trpm8, trpm8b, trpv1, trpv2, trpv3, trpv4, trpv4l, trpv4l.2, trpv4l.3, trpv4l.4, trpv5, trpv6, tsc2, tshr, tsnare1, tspan1, tspan10, tspan12, tspan13, tspan14,
tspan15, tspan16, tspan17, tspan18, tspan2, tspan3, tspan31, tspan32, tspan33, tspan36, tspan4, tspan4l, tspan5, tspan6, tspan7, tspan8, tspan9, tspo, ttyh1, ttyh2, ttyh3, tvp23a, tvp23b, tyk2, ubac2,
ubiad1, ubxn6, ucp1, ucp2, ucp3, ugt1a1, ugt1a6, ugt2a1, ugt2b4, ugt3a1, ugt3a2, ugt8, unc13a, unc13c, unc5a, unc5b, unc5c, unc5d, unc93a, unc93a.2, unc93b1, upk1a, upk1b, uqcr10, uqcrfs1,
ust, uts2r, uts2rl, uts2rl2, uts2rl3, v2ra1, v2ra26, vamp1, vamp2, vamp3, vamp4, vamp7, vamp8, vangl2, vasn, vcl, vegfa, vegfb, vegfc, vegfd, vipr1, vipr2, vmn2r26 (provisional), vn1r1, vn2r1,
vps26b, vps26c, vps29, vps35, vps45, vsir, vtcn1, vtcn1.2, vti1a, vti1b, was, wdr83os, XB22061511, XB22062446, XB22065091, XB22169588, XB5720005, XB5726496, XB5727110, XB5734924, XB5740125, XB5750836, XB5761350, XB5762037, XB5765047,
XB5769266, XB5796356, XB5796436, XB5798854, XB5799637, XB5813854, XB5826631, XB5829846, XB5844514, XB5845012, XB5862139, XB5867320, XB5871033, XB5872520, XB5872720, XB5873314, XB5876791, XB5879808, XB5880541, XB5889249, XB5892783, XB5896658, XB5900534, XB5901009, XB5903316,
XB5907743, XB5918805, XB5937757, XB5944457, XB5946328, XB5947713, XB5947741, XB5949738, XB5957062, XB5960368, XB5961369, XB5961956, XB5962511, XB5969542, XB5992703, XB5993457, XB6050834, XB982628, XB985134, XB987369, XB990428, XB990656, XB990816, XB991396, XB994119,
XB994602, XB996286, xcr1, xk, xkr4, xkr6, xkr8, xkrx, xpr1, xv2r1, xylt1, xylt2, yipf1, yipf2, yipf4, yipf5, yipf6, yipf7, ykt6, yme1l1, zan, zdhhc1, zdhhc14, zdhhc15, zdhhc15bl,
zdhhc16, zdhhc2, zdhhc20, zdhhc21, zdhhc22, zdhhc24, zdhhc3, zdhhc6, zdhhc7, zfyve27, zng1a

Genes annotated directly: located in, IEA | is active in, IBA (274):
aida amigo2 amigo3 arl6ip1 arl6ip5 atp2a1 atp2a2 atp2a3 atp6v0b clptm1 clptm1l cmtm3 cmtm4 cmtm5 cmtm8 dgke dgkq disp1 disp2 dnajc22 dnajc5 dpagt1 duoxa1 duoxa2 fads2
fndc3a frrs1 gdpd4 gpr107 gpr148 gypc igsf3 kcna1 kcna10 kcna2 kcna3 kcna4 kcna5 kcna6 kcna7 kcnb2 kcnf1 kcng1 kcng2 kcng3 kcng4 kcns1 kcns2 kcns3 kcnv1
kcnv2 ksr1 lhfpl1 lhfpl2 lhfpl6 lhfpl7 lmbrd2 LOC100145115 LOC100486257 LOC100486901 LOC100487198 LOC100487203 LOC100487354 LOC100487792 LOC100489305 LOC100489463 LOC100489487 LOC100489507 LOC100489839 LOC100491943 LOC100492238 LOC100492564 LOC100493138 LOC100493140 LOC100493300
LOC100494007 LOC100494404 LOC100494563 LOC100494566 LOC100494870 LOC100495033 LOC100495609 LOC100495963 LOC100495989 LOC100496130 LOC100496642 LOC100498228 LOC101730999 LOC101731190 LOC101731479 LOC101732336 LOC101732506 LOC101733428 LOC101733595 LOC105945596 LOC105945923 LOC108648843 LOC116407540 LOC116408612 LOC116408759
LOC116408760 LOC116408911 LOC116409783 LOC116410437 LOC116412041 LOC116412046 LOC116412303 lrba mal mal.3 mal2 man1b1 mfsd6l MGC108429 mt-cyb mtmr2 mtmr3 mtmr4 nbea ndufs1 nipa1 nipa2 nipal1 nipal2 nipal3
nipal4 nsg1 nsg2 or5l1 or64h1 or64i1 or64i3 or64i4 or64j1 or65b3 or65b8 orai2 pkd1l2 pkd1l3 pkd2 pkd2l1 plekhb2 pllp pln plpp4 plpp5 prf1 prrt1b ptchd3 ptchd4
ptges ptgfrn rab10l retreg2 rnft2 scarf1 sec61b serinc1 serinc2 serinc3 serinc4 serinc5 sgta sh3gl2 sh3gl3 slc15a4 slc15a5 slc2a10 slc2a12 slc2a6 slc2a8 slc30a1 slc30a10 slc33a2 slc35f6
slc35g2 slc38a10 slc38a11 slc38a8 slc44a1 slc44a3 slc45a1 slc45a3 slc46a2 slc47a1 slc47a2 slc50a1 slc51al slc6a17 snn sorcs1 sorcs2 sorcs3 sorl1 sort1 stard10 suco svop svopl t2r10
t2r13 t2r14 t2r15 t2r17 t2r19 t2r2 t2r20 t2r21 t2r22 t2r23 t2r24 t2r25 t2r26 t2r3 t2r30 t2r34 t2r35 t2r36 t2r37 t2r38 t2r4 t2r41 t2r42 t2r43 t2r46
t2r47 t2r48 t2r49 t2r5 t2r50 t2r52 t2r53 t2r6 t2r8 t2r9 tas2r13 tas2r39 tas2r4 tas2r45 tas2r7 tas2r8 tm4sf1 tm4sf18 tm4sf19 tm4sf20 tm4sf4 tm4sf5 tm9sf1 tm9sf2 tm9sf3
tm9sf4 tmem120a tmem131 tmem132a tmem132b tmem132c tmem132e tmem151b tmem178b tmem184b tmem19 tmem86a tmem91 tnfsf13b trabd2a vstm2b XB5899916 XB5942349 XB5954440 XB5965330 xkr5 xkr9 znrf1 znrf2

Genes annotated directly: located in, ISS; IEA (4):
cfl1 pi4k2a sigmar1 tmem258

Genes annotated directly: located in, ISS (8):
abhd12, borcs5, cybrd1, emc10, emc4, emc7, mmgt1, slc25a24

Genes annotated directly: located in, IEA; ISS (4):
- atp1a1 (ATPase Na+/K+ transporting subunit alpha 1)
- emc6
- kdelr1 (KDEL endoplasmic reticulum protein retention receptor 1)
- popdc1 (popeye domain cAMP effector 1)

Genes annotated directly: is active in, IBA (205):
abhd6, acsbg2, acsl1, acsl5, acsl6, actg1, agap2, akap1, aldh3a2, aldh3b4, amigo1, ankrd16, ankrd55, apold1, arhgap45, arhgdia, arhgdib, astn1, astn2, atp6v1f, bag1, bag5, bbs2, bbs7, bbs9,
bcl2l13, ccpg1, cd163l1, cln6, comt, comt.2, cyb5a, cyb5d2, dgcr2, dhrs7b, dnm1l, dst, elapor2, emilin2, entpd4, entpd7, eppk1, ergic2, evpl, fads1, fads6, fkbp8, flvcr1, flvcr2, g6pc1,
g6pc1.2, g6pc1.3, g6pc3, gigyf2, golt1b, gopc, gtsf1, hid1, hspa5, ildr2, inpp5b, KIAA0319L, lgsn, LOC100135389, LOC100135405, LOC100485036, LOC100485113, LOC100485266, LOC100485793, LOC100485996, LOC100488285, LOC100489228, LOC100489384, LOC100489544, LOC100489874,
LOC100492768, LOC100492973, LOC100494473, LOC100495047, LOC100496978, LOC100497132, LOC100497608, LOC100498544, LOC101730344, LOC101730357, LOC101730482, LOC101732347, LOC101732591, LOC101733357, LOC101734834, LOC101734993, LOC101735195, LOC105947222, LOC105947252, LOC116408611, LOC116408613, LOC116408614, LOC116408616, LOC116408892, LOC116410218,
LOC116411045, lpcat3, macf1, mboat1, mboat2, mboat7, mcoln2, mest, mgll, mtm1, mtmr1, mtmr10, mtmr11, mtmr12, myo19, myo5a, myo5b, myo5c, nbeal1, nbeal2, nenf, neu1, neu3, neu3.2, neu3.3,
neu4, orai1, osbpl10, osbpl11, osbpl8, osbpl9, parp16, parp6, parp8, pcsk1, pcsk2, pcsk6, pear1, pfkm, pfkp, pgrmc1, pgrmc2, pi4kb, pianp, pik3c3, plekhb1, plpp6, plpp7, pnpla1, pnpla2,
pnpla3, pnpla4, pnpla8, porcn, ppl, ppp1r21, prkg1, rab10, rabif, ralbp1, rcc2, reeld1, sack1b, sbf1, sbf2, serhl.2, sh3d21, sh3gl1, sh3glb1, sh3glb2, slc38a7, slc44a2, slc44a5, slc49a4, spns1,
spns2, st3gal1, st3gal2, st3gal8, stambpl1, stbd1, stimate, synj1, synj2, t2r7, tgfbrap1, tmem110l, tmem127, tmem177, tmem209, tmem39b, tmem68, tom1, tom1l1, tom1l2, tor1aip1, tor1aip2, ugcg, upk3b, vepp1,
vps39, vstm2l, vstm4, XB5780651, zmynd19

GO term: membrane
A lipid bilayer along with all the proteins and protein complexes embedded in it and attached to it.
Identifier: GO:0016020
Parent terms: is a cellular anatomical structure
Child terms with annotated genes: plasma membrane (4739); clathrin-coated pit (41); outer membrane (118); extrinsic component of membrane (93); organelle membrane (2259); phagophore assembly site membrane (18); nuclear outer membrane-endoplasmic reticulum membrane network (754); coated membrane (63); side of membrane (261); plasma membrane region (603); membrane protein complex (769); membrane microdomain (67)
